Organism: Danio rerio
Source: Gene Ontology annotations
Aspect: molecular function
Evidence codes: IBA biological aspect of ancestor; IEA electronic annotation

Genes annotated directly (5):
- bag2 (BAG cochaperone 2): enables, IEA; IBA
- bag4 (BAG cochaperone 4): enables, IBA
- grpel2 (GrpE like 2, mitochondrial): enables, IEA; IBA
- hspa4l (heat shock protein family A (Hsp70) member 4 like): enables, IBA
- hyou1 (hypoxia up-regulated 1): enables, IBA

GO term: adenyl-nucleotide exchange factor activity
Binds to and stimulates the hydrolysis and exchange of adenyl nucleotides by other proteins.
Identifier: GO:0000774
Parent terms: is a ATPase regulator activity
